microRNA set: response to mycotoxin (GO:0010046)
Species: Mus musculus
Database: miEAA, GO Annotations indirect mature

microRNAs (6):
mmu-miR-22-3p, mmu-miR-470-5p, mmu-miR-125b-5p, mmu-miR-127-5p, mmu-miR-29b-3p, mmu-miR-411-3p
